# MP_ABNORMAL_VISCERAL_YOLK_SAC_ENDODERM_MORPHOLOGY

Organism: Mus musculus
Source: MSigDB 2026.2.Mm, Mammalian Phenotype Ontology

any structural anomaly of the portion of the visceral yolk sac consisting of endoderm-derived cells that is responsible for absorption of nutrients

Members (11):
- Apob (apolipoprotein B)
- Arl8b (ADP-ribosylation factor-like 8B)
- Dnmt3l (DNA methyltransferase 3-like)
- Enpp2 (ectonucleotide pyrophosphatase/phosphodiesterase 2)
- Fgfr1 (fibroblast growth factor receptor 1)
- Fosl1 (fos-like antigen 1)
- Gm42742
- Mttp (microsomal triglyceride transfer protein)
- Otx2 (orthodenticle homeobox 2)
- Prdm15 (PR domain containing 15)
- Tbx3 (T-box 3)

Exact source: MP:0020515
